temperature homeostasis
Rattus norvegicus, Gene Ontology annotations

A homeostatic process in which an organism modulates its internal body temperature.

Identifier: GO:0001659
Synonyms: thermoregulation
Parent terms: is a multicellular organismal-level homeostasis
Child terms with annotated genes: heat generation (9); homoiothermy (2); circadian temperature homeostasis (4); adaptive thermogenesis (37)
Aspect: biological process
Evidence codes: IBA biological aspect of ancestor; IDA direct assay; IEA electronic annotation; IMP mutant phenotype; ISO sequence orthology; ISS sequence or structural similarity; TAS traceable author statement

Genes annotated directly (16):
- Crhbp (corticotropin releasing hormone binding protein): involved in, IMP PMID:11334796
- Sqstm1 (sequestosome 1): involved in, IEA; ISO
- Adora1 (adenosine A1 receptor): involved in, IMP PMID:16352472
- Stat3 (signal transducer and activator of transcription 3): acts upstream of or within, ISO | involved in, ISS
- Ntsr1 (neurotensin receptor 1): involved in, IMP PMID:7620825
- Trpm2 (transient receptor potential cation channel, subfamily M, member 2): involved in, ISS; ISO
- Dnajc28 (DnaJ heat shock protein family (Hsp40) member C28): involved in, IBA
- Napepld (N-acyl phosphatidylethanolamine phospholipase D): involved in, ISS; ISO
- Avp (arginine vasopressin): involved in, TAS PMID:7624319
- Nmu (neuromedin U): involved in, IEA; ISO
- Grm5 (glutamate metabotropic receptor 5): involved in, IDA PMID:23026060
- Mc5r (melanocortin 5 receptor): involved in, ISS; IEA; ISO
- Gimap5 (GTPase, IMAP family member 5): involved in, IMP PMID:17705691
- Htr2a (5-hydroxytryptamine receptor 2A): involved in, IMP PMID:17067560
- Hcrt (hypocretin neuropeptide precursor): involved in, IDA PMID:15479129; IBA
- Cckar (cholecystokinin A receptor): involved in, IMP PMID:15178543

Genes annotated directly: acts upstream of or within, ISO (8):
- Arrdc3 (arrestin domain containing 3)
- Drd1 (dopamine receptor D1)
- Drd2 (dopamine receptor D2)
- Edn2 (endothelin 2)
- Gpx1 (glutathione peroxidase 1)
- Gpx2 (glutathione peroxidase 2)
- Nox3 (NADPH oxidase 3)
- Trpv1 (transient receptor potential cation channel, subfamily V, member 1)

Genes annotated directly: involved in, ISO (5):
Cidea, Fto, Acadvl, Acadl, Nod2

Further genes annotated to more specific terms (46):
Adissp, Adrb1, Adrb2, Adrb3, Alpl, Appl2, Bmp8a, Bola3, Ces1d, Ckb, Clic5, Clmb, Clstn3, Dbh, Egr1, Epha3, Gpr39, Hnrnpu, Igf2bp2, Il1b, Il1rn, Lipa, Mc3r, Mc4r, Mcrip2,
Mims1, Mup4l1, Nr1d1, Oma1, Oxct2a, Pm20d1, Pparg, Ppargc1a, Ptger3, S100b, Sct, Sctr, Slc25a4, Slc25a5, Sorl1, Tnfrsf11a, Trpv4, Ucp1, Ucp2, Ucp3, Zbtb7b
